microRNA set: protein linear deubiquitination (GO:1990108)
Species: Homo sapiens
Database: miEAA, GO Annotations indirect mature

microRNAs (224):
hsa-miR-3689c, hsa-miR-6512-3p, hsa-miR-548t-3p, hsa-miR-1321, hsa-miR-6781-3p, hsa-miR-4287, hsa-miR-4685-3p, hsa-miR-548ap-3p, hsa-miR-4684-5p, hsa-miR-372-5p, hsa-miR-548aa, hsa-miR-500b-5p, hsa-miR-4698, hsa-miR-6833-3p, hsa-miR-6780b-3p, hsa-miR-6515-5p, hsa-miR-6720-5p, hsa-miR-378a-5p, hsa-miR-6867-3p, hsa-miR-548at-3p, hsa-miR-1237-5p, hsa-miR-1285-3p, hsa-miR-5187-5p, hsa-miR-16-5p, hsa-miR-335-3p,
hsa-miR-548as-3p, hsa-miR-8082, hsa-miR-4756-5p, hsa-miR-5192, hsa-miR-197-3p, hsa-miR-4802-5p, hsa-miR-4696, hsa-miR-6785-5p, hsa-miR-106b-5p, hsa-miR-548p, hsa-miR-563, hsa-miR-126-5p, hsa-miR-4751, hsa-miR-3941, hsa-miR-149-3p, hsa-miR-765, hsa-miR-3148, hsa-miR-1468-3p, hsa-miR-1200, hsa-miR-7-5p, hsa-miR-6738-5p, hsa-miR-196a-3p, hsa-miR-5571-3p, hsa-miR-3156-3p, hsa-miR-15b-5p,
hsa-miR-8065, hsa-miR-329-3p, hsa-miR-4713-3p, hsa-miR-106a-3p, hsa-miR-190a-3p, hsa-miR-362-3p, hsa-miR-6860, hsa-miR-612, hsa-miR-4713-5p, hsa-miR-371b-5p, hsa-miR-380-5p, hsa-miR-3646, hsa-miR-371a-5p, hsa-miR-3689a-3p, hsa-let-7a-5p, hsa-miR-384, hsa-miR-6849-3p, hsa-miR-4476, hsa-miR-6797-5p, hsa-miR-766-3p, hsa-miR-4645-3p, hsa-miR-6816-5p, hsa-miR-4780, hsa-miR-6862-5p, hsa-miR-4311,
hsa-miR-4528, hsa-miR-6883-5p, hsa-miR-6740-3p, hsa-miR-15a-5p, hsa-miR-5194, hsa-miR-3140-5p, hsa-miR-20b-5p, hsa-miR-3529-3p, hsa-miR-661, hsa-miR-659-5p, hsa-miR-4644, hsa-miR-1324, hsa-miR-3200-5p, hsa-miR-548s, hsa-miR-450b-5p, hsa-miR-3184-5p, hsa-miR-3667-3p, hsa-miR-17-5p, hsa-miR-603, hsa-miR-942-5p, hsa-miR-4534, hsa-miR-1277-5p, hsa-miR-7154-3p, hsa-miR-486-3p, hsa-miR-877-3p,
hsa-miR-6780a-5p, hsa-miR-4469, hsa-miR-2682-3p, hsa-miR-488-5p, hsa-miR-519d-3p, hsa-miR-620, hsa-miR-195-5p, hsa-miR-6805-5p, hsa-miR-6757-5p, hsa-miR-7113-3p, hsa-miR-1277-3p, hsa-miR-922, hsa-miR-4253, hsa-miR-3179, hsa-miR-4697-5p, hsa-miR-623, hsa-miR-196a-5p, hsa-miR-6876-5p, hsa-miR-3190-5p, hsa-miR-19a-3p, hsa-miR-6501-3p, hsa-miR-1249-5p, hsa-miR-4682, hsa-miR-373-5p, hsa-miR-629-3p,
hsa-miR-616-5p, hsa-miR-19b-3p, hsa-miR-1245b-5p, hsa-miR-3944-5p, hsa-miR-302b-5p, hsa-miR-4301, hsa-miR-3926, hsa-miR-4724-5p, hsa-miR-4766-3p, hsa-miR-1255a, hsa-miR-29c-3p, hsa-miR-4688, hsa-miR-4728-5p, hsa-miR-7106-5p, hsa-miR-1236-3p, hsa-miR-3662, hsa-miR-6881-3p, hsa-miR-581, hsa-miR-4739, hsa-miR-186-3p, hsa-miR-2114-3p, hsa-miR-185-5p, hsa-miR-93-5p, hsa-miR-20a-5p, hsa-miR-211-3p,
hsa-miR-6743-5p, hsa-miR-6754-5p, hsa-miR-3675-3p, hsa-miR-144-3p, hsa-miR-548c-3p, hsa-miR-548ay-3p, hsa-miR-4785, hsa-miR-155-5p, hsa-miR-3196, hsa-let-7d-5p, hsa-miR-4270, hsa-miR-5580-3p, hsa-miR-302d-5p, hsa-miR-1227-3p, hsa-miR-656-3p, hsa-miR-6871-5p, hsa-miR-651-3p, hsa-miR-4757-5p, hsa-miR-3187-5p, hsa-miR-191-5p, hsa-miR-3667-5p, hsa-miR-548b-3p, hsa-miR-423-5p, hsa-miR-3142, hsa-miR-1273h-5p,
hsa-miR-1255b-5p, hsa-miR-939-3p, hsa-miR-7110-3p, hsa-miR-3202, hsa-miR-7975, hsa-miR-4768-5p, hsa-miR-4733-5p, hsa-miR-101-3p, hsa-miR-1914-3p, hsa-miR-6873-3p, hsa-miR-500a-5p, hsa-miR-4715-3p, hsa-miR-451b, hsa-miR-3180-3p, hsa-miR-362-5p, hsa-miR-508-5p, hsa-miR-32-5p, hsa-miR-6799-5p, hsa-miR-605-5p, hsa-miR-651-5p, hsa-miR-1251-3p, hsa-miR-330-3p, hsa-miR-6845-3p, hsa-miR-4488, hsa-miR-188-3p,
hsa-miR-96-5p, hsa-miR-181b-5p, hsa-miR-8485, hsa-miR-5189-5p, hsa-miR-4789-5p, hsa-miR-6823-3p, hsa-miR-182-5p, hsa-miR-3065-5p, hsa-miR-4306, hsa-miR-30b-3p, hsa-miR-887-3p, hsa-miR-6744-3p, hsa-miR-4441, hsa-miR-4539, hsa-miR-6779-5p, hsa-miR-6771-3p, hsa-miR-6817-3p, hsa-miR-5011-5p, hsa-miR-3180, hsa-miR-4524a-3p, hsa-miR-130b-3p, hsa-miR-3685, hsa-miR-3689b-3p, hsa-miR-320a-3p
